# MP_ABNORMAL_GLOMERULAR_CAPSULE_SPACE_MORPHOLOGY

Organism: Mus musculus
Source: MSigDB 2026.2.Mm, Mammalian Phenotype Ontology

any structural anomaly of the luminal region between the glomerular capsule visceral and parietal layers, into which filtrate enters after passing through the filtration barrier from the glomerular capillaries

Members (28):
- Rrm2b (ribonucleotide reductase M2 B (TP53 inducible))
- Bdkrb2 (bradykinin receptor, beta 2)
- Emcn (endomucin)
- Nphs1 (nephrosis 1, nephrin)
- Fras1 (Fraser extracellular matrix complex subunit 1)
- Mitf (melanogenesis associated transcription factor)
- Cldn17 (claudin 17)
- Glis3 (GLIS family zinc finger 3)
- Wwtr1 (WW domain containing transcription regulator 1)
- Uox (urate oxidase)
- Glis2 (GLIS family zinc finger 2)
- Gne (glucosamine (UDP-N-acetyl)-2-epimerase/N-acetylmannosamine kinase)
- Ace (angiotensin I converting enzyme)
- Col4a1 (collagen, type IV, alpha 1)
- Sctr (secretin receptor)
- Pkhd1 (polycystic kidney and hepatic disease 1)
- Pkd2 (polycystin 2, transient receptor potential cation channel)
- Pja2 (praja ring finger ubiquitin ligase 2)
- Wt1 (WT1 transcription factor)
- Dcn (decorin)
- Bicc1 (BicC family RNA binding protein 1)
- Crim1 (cysteine rich transmembrane BMP regulator 1)
- Lgr4 (leucine-rich repeat-containing G protein-coupled receptor 4)
- Tns1 (tensin 1)
- Bcl2 (B cell leukemia/lymphoma 2)
- Mxi1 (MAX interactor 1, dimerization protein)
- Lepr (leptin receptor)
- Invs (inversin)

Exact source: MP:0011499
